Organism: Homo sapiens
Source: CellMarker 2.0
Tissue: Testis
Condition: normal

Marker genes (5):
- POU5F1 (POU class 5 homeobox 1): reported as OCT4; experiment (PMID 25279549)
- SOX2 (SRY-box transcription factor 2): experiment (PMID 25279549)
- SALL4 (spalt like transcription factor 4): experiment (PMID 19365862)
- Nestin: experiment (PMID 15127288)
- NANOG (Nanog homeobox): experiment (PMID 25279549)

Cell type: Stem cell, Testis
Cell Ontology: CL:0000034
Papers: Nestin, a neuroectodermal stem cell marker molecule, is expressed in Leydig cells of the human testis and in some specific cell types from human testicular tumours. Cell and tissue research 2004 (PMID 15127288) | SALL4 is a novel sensitive and specific marker for metastatic germ cell tumors, with particular utility in detection of metastatic yolk sac tumors. Cancer 2009 (PMID 19365862) | High expression of hTERT and stemness genes in BORIS/CTCFL positive cells isolated from embryonic cancer cells. PloS one 2014 (PMID 25279549)
